# extrinsic apoptotic signaling pathway via death domain receptors

Organism: Sus scrofa
Source: Gene Ontology annotations
Aspect: biological process
Evidence codes: IBA biological aspect of ancestor; IDA direct assay; IEA electronic annotation

The series of molecular signals in which a signal is conveyed from the cell surface to trigger the apoptotic death of a cell. The pathway starts with a ligand binding to a death domain receptor on the cell surface, and ends when the execution phase of apoptosis is triggered.

Genes annotated directly (1):
- IL18 (interleukin 18): involved in, IDA PMID:11429161; IEA

Genes annotated directly: involved in, IEA (10):
DAB2IP, DDX3X, FAS, CASP8, DELE1, NGF, BLOC1S2, DAXX, TRADD, DDX47

Genes annotated directly: involved in, IBA; IEA (4):
- POU2F2 (POU class 2 homeobox 2)
- TNF (tumor necrosis factor)
- CASP8AP2 (caspase 8 associated protein 2)
- FASLG (Fas ligand)

Further genes annotated to more specific terms (3):
LOC100624226, LOC100737977, ZDHHC3

Identifier: GO:0008625
Synonyms: induction of apoptosis via death receptors
Parent terms: is a extrinsic apoptotic signaling pathway
Child terms with annotated genes: TRAIL-activated apoptotic signaling pathway (4)
